# AGAGAUC

Organism: Homo sapiens
Source: miEAA, miRBase Seed family mature

microRNAs (1):
hsa-miR-6529-5p
